Gene set: Minimal change disease
Species: Homo sapiens
Database: Enrichr library Rare Diseases AutoRIF ARCHS4 Predictions
Set type: genes associated with a disease
Resource: https://amp.pharm.mssm.edu/geneshot/

Genes (200):
ABCD1, ACP2, ACP5, ACSL1, ADORA2A, AMPD3, ANAPC2, ANXA11, AP5B1, APH1A, APOC1, ARAP1, ARHGEF10L, ARHGEF11, ARHGEF2, BCL3, C1QA, C1QC, C2, C3AR1, C4A, CAPG, CCR1, CCR5, CCRL2,
CD14, CD163, CD274, CD4, CD68, CEBPB, CFB, CH507-9B2.1, CHMP4B, CLCN7, CREG1, CSF1R, CTDSP1, CTSA, CTSB, CTSD, CTSH, CTSZ, CXCL16, CYBA, CYP27A1, DHX58, DNM2, DPP7, EFHD2,
EHBP1L1, EHD1, ELF4, ELL, EMILIN2, EPOP, FBRS, FCGRT, FLVCR2, FOSL2, FTL, FURIN, GAA, GAK, GBP2, GM2A, GNAI2, GPR84, GRAMD1A, GRINA, GRN, HCK, HELZ2, HEXB, ICAM1,
IFI30, IFNGR2, IL10RA, IL13RA1, IL1RN, IRF5, ISY1-RAB43, KCNQ1, KHNYN, KIAA2013, LAMP1, LAP3, LAPTM5, LGALS9, LGMN, LILRB2, LILRB4, LITAF, MAN2B1, MAP3K11, MAPKAPK2, METRNL, MGAT1, MINK1, MMP19,
MMP9, MOB3C, MOGS, MSC, MVP, MYO9B, NFKB1, NFKB2, NFKBIE, NINJ1, NPL, NR1H3, NUCB1, OGFR, OSCAR, PACSIN2, PARP10, PARP12, PFKFB3, PIK3AP1, PIK3R5, PILRA, PIM3, PLAUR, PLEKHM2,
PLEKHO2, PLXND1, PNPLA6, POR, PPP6R1, PRKCD, PSAP, PTPN1, RAB20, RAB35, RAB5C, RAB7B, RAPGEF1, RASSF4, RELB, RHOG, RNF19B, RPS6KA1, RXRA, SBNO2, SDF4, SELENOP, SEPTIN9, SERPINA1, SH3BP1,
SIGLEC1, SIGLEC9, SIRPA, SLAMF7, SLC15A3, SLC38A10, SLC66A2, SLCO2B1, SPHK1, SPI1, SPSB1, SQOR, SRC, STAB1, STAT5A, STAT6, STK40, STXBP2, TAP1, TBC1D2B, TCIRG1, TGOLN2, TICAM1, TLN1, TLR2,
TMBIM1, TMEM127, TMEM259, TMEM63B, TNFAIP2, TNFRSF14, TNFRSF1B, TNIP1, TOM1, TPCN1, TPP1, TRAF1, TRIM25, TRIP10, TYK2, TYMP, UNC93B1, UPF1, USF2, VASP, VSIG4, WDR81, ZC3H12A, ZDHHC5, ZNF710
